Organism: Homo sapiens
Source: ChEA3 tissue library, other lower GI
Content: genes co-expressed with the factor in samples of this tissue

Co-expressed genes (300):
FBRS, CTB-50L17.10, ZDHHC8, TMEM94, CIZ1, CIC, ATN1, ACAP3, TBC1D9B, RUSF1, STRN4, PLXNB2, POLR2A, RANBP10, CLPTM1, INPPL1, SZRD1, SF1, ATF6B, GIT1, KHSRP, CSNK1G2, FHIP2B, FKBP1A, SDF4,
CANT1, CRTC2, RHOT2, MBD6, SCAP, RPS6KA4, TCF3, TSPAN17, CNOT12, PLD2, LAMB2, TMEM63B, EVI5L, ULK1, RXRB, INTS1, CNOT3, TRAF7, SNRNP70, NPEPL1, ABCA2, WIZ, ZNF76, NXF1, PCED1A,
UBA1, SH3GL1, TYK2, UPF1, SYVN1, SMPD4, AP2M1, U2AF2, PKD1, SIN3B, ARHGAP33, STK11IP, ZNF512B, NCOR2, KAT5, MXD4, GGA3, NLGN2, BCAR1, CHERP, TMEM259, MLLT1, DBN1, MED24, POFUT2,
TMEM214, GPSM1, ARFGAP1, KLHL17, ERF, PSKH1, ARHGEF17, VAC14, MTA1, PLXND1, CENPT, SRRT, BAG6, SUPT5H, RP11-1212A22.1, SREBF1, SYNGAP1, MGRN1, BCL9L, SAFB, LGALS3BP, FAM156B, SGSH, KMT2B, KAT2A,
PPP1R12C, COL6A1, PLEKHG5, TPD52L2, PPIL2, SCRIB, GSK3A, SEC16A, CCDC9, CLCN7, STK25, CUL7, DENND4B, TAF1C, FAAP100, GAA, CTDSP1, FLII, RAVER1, DCTN1, QARS, PRRC2A, SLC41A3, TPCN1, PTBP1,
AMDHD2, PHRF1, VARS2, NFATC4, TNPO2, ANAPC2, MUS81, TFE3, UCKL1, FASN, CCAR2, NISCH, UBE2I, ATOSB, POLDIP3, EPHB4, PIP5K1C, RANBP3, SBF1, ATP13A1, ZNF358, NACC1, H1-0, MICAL1, PML,
PARP10, NCKIPSD, PFKL, DLG4, LTBP3, MAPK8IP3, OGFR, TAOK2, NSMF, SMG5, GIGYF1, PCNX3, COL6A2, IDUA, MYO9B, BRAT1, SETD1B, OBSL1, MAST2, DGCR2, WDR6, RNF44, GRIPAP1, BIN1, TSC22D4,
LSS, SETD1A, UBQLN4, APH1A, EEF2, ADAM33, FAM193B, ZMIZ2, TSR3, TEKTIP1, TRIP10, NFE2L1, MAN2C1, SYMPK, GRN, ZNF862, MLF2, PSMD3, UBALD1, TUBGCP6, RTEL1, CD81, RTEL1-TNFRSF6B, LTBP4, PPP2R5D,
CARM1, ZYX, USP20, EXOC7, SCAF1, ZFTRAF1, LZTS2, SEC61A1, PFN1, ANKRD52, SAE1, CHMP1A, PLXNA1, ABHD17A, PYGO2, USF2, MBD1, CXXC1, GLYR1, CYB5R3, ZMIZ1, USP19, TAB1, STAT6, SLC39A13,
SLC12A4, PLEKHG3, BTBD2, CPSF1, GDI1, ATF4, AKAP17A, ILF3, RPL3, PLOD1, PACS1, ZFAND3, BRD2, SLC9A1, CD276, AGRN, CRTC1, GRINA, SLC39A1, GGT7, MINK1, RNF40, MAN2B1, UBAP2L, IP6K1,
RP11-958N24.1, LEMD2, SF3A1, CDK9, SIPA1, EIF4H, RARA, PXN, SLC61A1, SORBS3, ARHGEF1, TM9SF4, SLC38A12, STARD3, PLEC, ZBTB48, HPS1, ATXN2L, AKT1, SGSM2, DDX39B, BMP1, TLE5, DNAJC11, KLC2,
CALML6, ERCC2, SHANK3, ARF1, AAMP, NCKAP5L, TNS2, CTBP1, CSNK1E, PDLIM1, LENG8, ADGRA2, SLC38A10, TBCD, PRKCSH, STK11, SUPT6H, HGSNAT, ATG2A, PPP6R1, MED15, KDM6B, TMEM250, WASF2, SQSTM1

Transcription factor: SNAPC4 (small nuclear RNA activating complex polypeptide 4)
